Organism: Caenorhabditis elegans
Source: Gene Ontology annotations
Aspect: biological process
Evidence codes: IBA biological aspect of ancestor; IEA electronic annotation

Genes annotated directly (2):
- cdh-1 (Cadherin domain-containing protein): involved in, IEA
- vang-1 (Vang-like protein): involved in, IBA

GO term: establishment of planar polarity
Coordinated organization of groups of cells in the plane of an epithelium, such that they all orient to similar coordinates.
Identifier: GO:0001736
Parent terms: is a establishment of tissue polarity; part of morphogenesis of a polarized epithelium
